# cardiac muscle cell action potential

Organism: Homo sapiens
Source: Harmonizome dataset GO Biological Process Annotations 2025
Set type: biological process
Association: gene-biological process associations from curated gene annotations
Measurement: association by literature curation

An action potential that occurs in a cardiac muscle cell. (Gene Ontology, GO_0086001)

Genes (38):
DMD SCN8A CACNA1D SLC4A3 SLC8A1 SCN4A YWHAE SCN1A SCN9A SCN3A KCNE1 KCNIP2 KCNH2 KCNJ2 SCN7A KCNE2 CACNA2D1 SCN4B SCN1B ATP1A2 SCN5A ATP1A4 ATP1B1 CACNA1C SCN3B
SCN10A KCNH6 SCN2A PKP2 ANK2 FGF12 HCN2 KCNQ1 SCN2B KCND3 HCN4 CACNA1G SCN11A

Link: http://amigo.geneontology.org/amigo/term/GO:0086001
